Disease: nonsyndromic aplasia cutis congenita
Species: Drosophila melanogaster
Database: Alliance of Genome Resources disease annotations
Description: A skin disease characterized by localized areas of missing skin that resemble ulcers or oopen wounds in new borns and that has material basis in heterozygous mutation in the BMS1 gene on chromosome 10q11.
Identifier: DOID:0080661
Synonyms: BMS1-RELATED CONDITION
Parent terms: is a ectodermal dysplasia
Evidence codes: IEA electronic annotation

Associated genes (1):
- CG7728 (uncharacterized protein): implicated via orthology, IEA based on BMS1 (Hsa)
